# contraction

Organism: Homo sapiens
Source: Harmonizome dataset GeneRIF Biological Term Annotations
Set type: biological term
Association: gene-biological term associations from literature-supported statements describing functions of genes
Measurement: association by literature curation

Genes (142):
- ABRA (actin binding Rho activating protein)
- ACTA1 (actin alpha 1, skeletal muscle)
- ACTA2 (actin alpha 2, smooth muscle)
- ADM (adrenomedullin)
- ADORA2B (adenosine A2b receptor)
- ADRB1 (adrenoceptor beta 1)
- ADRB2 (adrenoceptor beta 2)
- AFDN (afadin, adherens junction formation factor)
- AGT (angiotensinogen)
- AGTR1 (angiotensin II receptor type 1)
- AMBP (alpha-1-microglobulin/bikunin precursor)
- ANKRD1 (ankyrin repeat domain 1)
- ARHGAP5 (Rho GTPase activating protein 5)
- ARPC2 (actin related protein 2/3 complex subunit 2)
- ARPC3 (actin related protein 2/3 complex subunit 3)
- ATP2A1 (ATPase sarcoplasmic/endoplasmic reticulum Ca2+ transporting 1)
- ATP2A2 (ATPase sarcoplasmic/endoplasmic reticulum Ca2+ transporting 2)
- CALM1 (calmodulin 1)
- CASR (calcium sensing receptor)
- CAV3 (caveolin 3)
- CCK (cholecystokinin)
- CCKAR (cholecystokinin A receptor)
- CDC42 (cell division cycle 42)
- CDC42BPA (CDC42 binding protein kinase alpha)
- CDK5 (cyclin dependent kinase 5)
- CEP55 (centrosomal protein 55)
- CHRM3 (cholinergic receptor muscarinic 3)
- CRYAB (crystallin alpha B)
- CTF1 (cardiotrophin 1)
- CTTN (cortactin)
- CXCL12 (C-X-C motif chemokine ligand 12)
- CYSLTR1 (cysteinyl leukotriene receptor 1)
- DAPK3 (death associated protein kinase 3)
- DLC1 (DLC1 Rho GTPase activating protein)
- DMD (dystrophin)
- DMPK (DM1 protein kinase)
- EDN1 (endothelin 1)
- EDNRA (endothelin receptor type A)
- EIF3I (eukaryotic translation initiation factor 3 subunit I)
- EIF4EBP1 (eukaryotic translation initiation factor 4E binding protein 1)
- EPB41 (erythrocyte membrane protein band 4.1)
- F11R (F11 receptor)
- F2R (coagulation factor II thrombin receptor)
- F2RL1 (F2R like trypsin receptor 1)
- F2RL3 (F2R like thrombin or trypsin receptor 3)
- FBLN1 (fibulin 1)
- FBXO32 (F-box protein 32)
- FCER1A (Fc epsilon receptor Ia)
- FLII (FLII actin remodeling protein)
- FMR1 (fragile X messenger ribonucleoprotein 1)
- FOXO1 (forkhead box O1)
- GAL (galanin and GMAP prepropeptide)
- GCG (glucagon)
- GHRL (ghrelin and obestatin prepropeptide)
- GIT1 (GIT ArfGAP 1)
- GMFG (glia maturation factor gamma)
- GNAQ (G protein subunit alpha q)
- GP6 (glycoprotein VI platelet)
- GRK2 (G protein-coupled receptor kinase 2)
- HDAC8 (histone deacetylase 8)
- HOXD13 (homeobox D13)
- HSPB1 (heat shock protein family B (small) member 1)
- HTT (huntingtin)
- IL13 (interleukin 13)
- IL1A (interleukin 1 alpha)
- IL1B (interleukin 1 beta)
- IL25 (interleukin 25)
- IL6 (interleukin 6)
- ITGA2 (integrin subunit alpha 2)
- ITGAV (integrin subunit alpha V)
- ITGB1 (integrin subunit beta 1)
- LOX (lysyl oxidase)
- LPA (lipoprotein(a))
- MAPK7 (mitogen-activated protein kinase 7)
- MIR200C (microRNA 200c)
- MMP1 (matrix metallopeptidase 1)
- MMP14 (matrix metallopeptidase 14)
- MMP2 (matrix metallopeptidase 2)
- MMP9 (matrix metallopeptidase 9)
- MYBPC3 (myosin binding protein C3)
- MYH9 (myosin heavy chain 9)
- MYL9 (myosin light chain 9)
- MYLK (myosin light chain kinase)
- MYLK3 (myosin light chain kinase 3)
- NKX2-5 (NK2 homeobox 5)
- NPY2R (neuropeptide Y receptor Y2)
- NUAK2 (NUAK family kinase 2)
- P2RX1 (purinergic receptor P2X 1)
- PAK1 (p21 (RAC1) activated kinase 1)
- PDGFB (platelet derived growth factor subunit B)
- PDK1 (pyruvate dehydrogenase kinase 1)
- PGR (progesterone receptor)
- PIK3CG (phosphatidylinositol-4,5-bisphosphate 3-kinase catalytic subunit gamma)
- PLK1 (polo like kinase 1)
- PLN (phospholamban)
- POSTN (periostin)
- PPP1R12A (protein phosphatase 1 regulatory subunit 12A)
- PRDM1 (PR/SET domain 1)
- PRKCA (protein kinase C alpha)
- PRKCZ (protein kinase C zeta)
- PROM1 (prominin 1)
- PTEN (phosphatase and tensin homolog)
- PTGER3 (prostaglandin E receptor 3)
- PTGFR (prostaglandin F receptor)
- RAC1 (Rac family small GTPase 1)
- RALGAPA1 (Ral GTPase activating protein catalytic subunit alpha 1)
- RAP2C (RAP2C, member of RAS oncogene family)
- RAPGEF2 (Rap guanine nucleotide exchange factor 2)
- RELA (RELA proto-oncogene, NF-kB subunit)
- RHOA (ras homolog family member A)
- RNASE3 (ribonuclease A family member 3)
- ROCK1 (Rho associated coiled-coil containing protein kinase 1)
- ROCK2 (Rho associated coiled-coil containing protein kinase 2)
- RTN4 (reticulon 4)
- S1PR2 (sphingosine-1-phosphate receptor 2)
- SCN5A (sodium voltage-gated channel alpha subunit 5)
- SLC8A1 (solute carrier family 8 member A1)
- SOD2 (superoxide dismutase 2)
- SPARC (secreted protein acidic and cysteine rich)
- SRA1 (steroid receptor RNA activator 1)
- SRC (SRC proto-oncogene, non-receptor tyrosine kinase)
- TAC4 (tachykinin precursor 4)
- TACR2 (tachykinin receptor 2)
- TGFB1 (transforming growth factor beta 1)
- TGFB1I1 (transforming growth factor beta 1 induced transcript 1)
- TGFB2 (transforming growth factor beta 2)
- TGFB3 (transforming growth factor beta 3)
- TJP2 (tight junction protein 2)
- TNF (tumor necrosis factor)
- TNFSF12 (TNF superfamily member 12)
- TNNC1 (troponin C1, slow skeletal and cardiac type)
- TNNI3 (troponin I3, cardiac type)
- TNNT2 (troponin T2, cardiac type)
- TNS1 (tensin 1)
- TNS2 (tensin 2)
- TRIM63 (tripartite motif containing 63)
- TRPC6 (transient receptor potential cation channel subfamily C member 6)
- TRPM4 (transient receptor potential cation channel subfamily M member 4)
- TRPM7 (transient receptor potential cation channel subfamily M member 7)
- TRPV1 (transient receptor potential cation channel subfamily V member 1)
- UCP2 (uncoupling protein 2)
- VIP (vasoactive intestinal peptide)
